CD6
Homo sapiens, Harmonizome dataset Pathway Commons Protein-Protein Interactions

CD6 molecule. This gene encodes a protein found on the outer membrane of T-lymphocytes as well as some other immune cells. The encoded protein contains three scavenger receptor cysteine-rich (SRCR) domains and a binding site for an activated leukocyte cell adhesion molecule. The gene product is important for continuation of T cell activation. This gene may be associated with susceptibility to multiple sclerosis (PMID: 19525953, 21849685). Multiple transcript variants encoding different isoforms have been found for this gene. [provided by RefSeq, Dec 2011] (NCBI Entrez Gene Database, 923)

Link: http://www.ncbi.nlm.nih.gov/gene/923
Set type: interacting protein
Association: protein-protein associations from low-throughput or high-throughput protein-protein interaction data
Measurement: association by data aggregation

Genes (12):
- CD5 (CD5 molecule)
- ALCAM (activated leukocyte cell adhesion molecule)
- SDCBP (syndecan binding protein)
- NFE2L1 (NFE2 like bZIP transcription factor 1)
- LGALS3 (galectin 3)
- GYG1 (glycogenin 1)
- MYC (MYC proto-oncogene, bHLH transcription factor)
- MAX (MYC associated transcriptional regulator X)
- CUL4B (cullin 4B)
- E2F1 (E2F transcription factor 1)
- LGALS1 (galectin 1)
- TAF1 (TATA-box binding protein associated factor 1)
